microRNA set: SMN1
Species: Homo sapiens
Database: miEAA, miRTarBase mature

microRNAs (9):
hsa-miR-132-3p, hsa-miR-146a-5p, hsa-miR-21-5p, hsa-miR-26b-5p, hsa-miR-30a-5p, hsa-miR-4436b-5p, hsa-miR-5591-3p, hsa-miR-6509-3p, hsa-miR-660-5p
